Transcription factor: ONECUT1 (one cut homeobox 1)
Species: Homo sapiens
Database: ChEA3 tissue library, upper GI
Content: genes co-expressed with the factor in samples of this tissue

Co-expressed genes (300):
AC108059.1, RP11-667F9.1, NPFFR2, RP11-560I19.2, IGHV3-73, CTD-2014B16.2, RPL26P30, GALNT8, RP4-604A21.1, MCF2, PPP1R36, AC093107.7, SLC12A1, SSX2, ACTMAP, SSX2B, RFPL3S, NRAP, RP11-248J23.5, TFAP2B, PACRG, FER1L5, RP11-234N17.1, RP11-615I16.1, RP11-44F14.1,
AC090154.1, YWHAEP7, PIGBOS1, NUDT7, CUL2, OSR2, SLC30A9, C10orf53, C2orf69, MYPN, CCDC163, ADORA2A, RP11-159J3.1, TLNRD1, DENND2D, CTD-2090I13.3, CCDC9B, TEKT3, BTBD10P2, IMPG2, ZNF551, KASH5, RAB5A, CTB-50L17.10, PPP1R2B,
MRM2, HMGB3, CNOT10, NPTX1, ZFX, QPCTL, CTD-2192J16.20, TPST1, KIAA0825, ALG14, PLEKHA8, FUOM, GPR135, LORICRIN, FTH1P8, AP000568.2, GRIA1, RALGPS1, MYPOP, SLC30A3, TEDC2, APLNR, CCER2, RP11-599B13.6, SAMD13,
SLC2A4RG, SLC5A1, ID4, THAP1, RP11-7F17.1, GRIK3, RPL21P119, LNPK, PIGH, PLCL1, KRT40, STOML2, IKBKG, MANBAL, SLC35G1, RP11-677N16.1, MTCO1P2, SOX6, TAAR3P, EVI5L, MYH16, MRPL28, RP11-108B14.4, NMI, AC008686.1,
RP11-407P2.1, DCAF8L2, ETFRF1, SLC35D2, LRFN4, RPS7P6, GPAA1, TRIM27, RP1-130L23.1, BABAM2, TRIM71, TXNDC2, EML1, RP1-181J22.1, NPM1P2, AUH, NUDT8, TEX2, HPCA, FNDC1, AC022210.2, SNRPD3, RP11-43F13.1, CBLN1, TRUB1,
RP11-466H18.1, RHNO1, MBIP, FBF1, ANKRD44, PLPP6, POGLUT1, PINLYP, RP1-179P9.3, MTND6P4, MS4A10, SLC7A9, PHLDB3, BMP2K, ANKEF1, RP11-872D17.8, CTBP2, PRR36, SCNN1G, TIPE3, RIGI, KRT8P41, TUBB4A, C11orf71, POMT1,
GPR15LG, NCKIPSD, MCRIP2, NBR2, MTCYBP18, SCN3B, ZBTB18, CH507-42P11.1, TCHP, ROGDI, LRMDA, CFL2, CH17-472G23.4, ATXN1L, DUSP18, SPRED2, CYP21A2, GTPBP1, HMG20A, FMN2, NTRK2, AC079248.1, PLEKHG1, IMP4, RP11-465N4.2,
IYD, BICRA, SLC66A3, GLDN, DYNC1LI1, RP11-461G12.2, PLCZ1, GAA, PPP1R16A, WDR3, GLT8D1, FEM1C, HCFC1R1, RPS12P5, NSUN4, EIF3K, FASTK, SHARPIN, RYR2, FBXO44, THBS3, MCOLN3, DIMT1, GSTA3, CYP2B7P,
TNRC18P3, TRAFD1, LTB4R2, RAB5IF, MFAP2, KRT26, ZNG1C, KCNK2, MORF4L2, PDP2, MTCO1P22, GPR19, MAP3K13, CSDC2, TRAPPC8, DNPH1, ZNF706, NPRL2, CRYBB3, ZNF204P, GMEB2, TPRA1, GPD1, POLRMTP1, RP11-10G12.1,
THAP6, CRTC1, RPL13AP2, ANKIB1, NR4A2, MARS2, IGHMBP2, PATZ1, PPP3CB, PCCA, EPM2A, KCNQ4, CFAP99, BCS1L, GLIS3, RAD23B, ASPHD1, PIK3C2A, SLBP, HAPLN3, AFF2, SLC38A11, INSIG2, MTATP6P1, MZT2B,
NOP10, FAM133DP, ZNF652, TNPO3, PSMG4, REV3L, LINC00933, UPF3B, TMEM65, ZFP64, STK24, KCTD14, FIBP, CAMK2D, CUTA, KNL1, PCMT1, TMEM208, PDLIM5, PCLAF, TM4SF19, CTSLP2, CALB1, SOX7, RBKS,
PDE7B, ZNF564, VEGFB, HPCAL4, TRAPPC6A, MACROH2A2, PSMA7, DSC1, EIF3I, EPC1, SLA2, BARD1, GLRA3, WDR33, TMEM266, RPS27P23, NUP62, MKRN2, DRC5, PDCD5, SUPT6H, UBE2D1, SDR9C7, GNA13, MOCS2
